Chemokine receptor (CHR)
Therapeutic Target Database, discontinued target



Drugs by highest clinical status
Discontinued in Phase 2: AZD-3778 (modulator)
Discontinued in Phase 1: AZD-8309 (modulator); AZD-4750 (modulator); AZD-7140 (antagonist)
Terminated: AZD-0275 (antagonist)
